# L-ornithine transaminase activity

Organism: Canis lupus familiaris
Source: Gene Ontology annotations
Aspect: molecular function
Evidence codes: IBA biological aspect of ancestor; IEA electronic annotation

Catalysis of the reaction: a 2-oxocarboxylate + L-ornithine = L-glutamate 5-semialdehyde + an L-alpha-amino acid.

Genes annotated directly (2):
- LOC119868948 (ornithine aminotransferase, mitochondrial): enables, IEA; IBA
- OAT (ornithine aminotransferase): enables, IEA; IBA

Identifier: GO:0004587
Synonyms: ornithine aminotransferase activity; ornithine-oxo-acid aminotransferase activity
Parent terms: is a transaminase activity
